Complex regional pain syndrome
Homo sapiens, Enrichr library Rare Diseases AutoRIF ARCHS4 Predictions

Set type: genes associated with a disease
Resource: https://amp.pharm.mssm.edu/geneshot/

Genes (200):
FURIN, MAT1A, RXRA, FGB, LILRB1, IFNGR2, ACSM5, ITIH4, CHMP4B, SQOR, SLC2A6, NINJ1, PRKCD, C4A, HPR, CEBPB, SOCS3, LILRB3, AMPD3, C8B, EFHD2, TRAF1, TMEM127, PIK3R5, SLC2A2,
LILRB5, MMP19, TOM1, APOA5, APOC1, ACAA1, STX11, CYP2C9, RAB7B, ITIH1, APOC4-APOC2, AFM, HSD17B6, SBNO2, STAT6, GPR84, FTL, FOSL2, OGFR, SPI1, CD163, ITGAX, APOH, CCRL2, PLAUR,
CD274, NPL, H6PD, TAP1, BCL3, MYO9B, SIGLEC9, IL10RA, HP, APOBR, ORM2, SLAMF7, SOD2, SLC66A2, SDS, XXBAC-BPG116M5.17, TCIRG1, ICAM1, TNIP1, IRAK2, SLC7A7, LGALS9, TRIM25, C1QC, SLC22A1,
FCGRT, NFKBIE, UNC93B1, RNF19B, PAH, MAPKAPK2, KCNQ1, TYMP, ARSA, LILRB2, RP5-966M1.6, IL1RN, GRN, CD14, CREG1, NFKB1, DHX58, LAMP1, CFB, DPYS, C8A, PIK3AP1, C5AR1, RASSF4, PLG,
ARAP1, PARP10, CPB2, GRAMD1A, TNFRSF14, STK40, ARHGEF10L, ELL, AQP9, TICAM1, SRC, CYTH4, CYP4F3, LITAF, C4BPA, CD68, NFKB2, PLEKHM2, PLEKHO1, VASP, NOD2, TYROBP, SLC43A2, PROC, SLCO2B1,
CD40, AGXT, CCR5, TMBIM1, SECTM1, TPP1, PILRA, ZC3H12A, IFI30, GRINA, C2, NCF2, ARG1, ADORA2A, IL27, SUSD6, EHD1, STAB1, AP5B1, SERPINA1, LACTB, SPHK1, CTSZ, FCER1G, RELB,
TGOLN2, TNFAIP2, LAPTM5, MOB3C, LRG1, MGAT1, PSAP, ARHGEF11, TNFRSF1B, F11, FGA, IL13RA1, ASGR2, OSCAR, GBP2, CTSB, IRF5, SIGLEC1, THEMIS2, HCK, CXCL16, SLC15A3, CSF1R, PLEKHO2, PFKFB3,
FLVCR2, ADGRE2, LILRA6, ITIH3, MBL2, HPX, CYP27A1, NUCB1, TNFRSF1A, SELENOP, GAA, FGL1, ACSL1, CD4, MAN2B1, AMBP, SIRPA, LILRB4, HELZ2, EMILIN2, C1QA, TMEM176A, VTN, ORM1, TLR2
